GO term: polygalacturonate 4-alpha-galacturonosyltransferase activity
Species: Arabidopsis thaliana
Database: Gene Ontology annotations
Description: Catalysis of the reaction: UDP-D-galacturonate + 1,4-alpha-D-galacturonosyl(n) = 1,4-alpha-D-galacturonosyl(n+1) + UDP.
Identifier: GO:0047262
Parent terms: is a UDP-glycosyltransferase activity; is a hexosyltransferase activity
Aspect: molecular function
Evidence codes: IBA biological aspect of ancestor; IDA direct assay; IEA electronic annotation; ISS sequence or structural similarity

Genes annotated directly (25):
- GATL10 (galacturonosyltransferase-like 10): enables, ISS PMID:16540543
- GATL2 (galacturonosyltransferase-like 2): enables, ISS PMID:16540543
- GATL3 (galacturonosyltransferase-like 3): enables, ISS PMID:16540543
- GATL4 (galacturonosyltransferase-like 4): enables, ISS PMID:16540543
- GATL5 (galacturonosyltransferase 5): enables, ISS PMID:16540543
- GATL6 (galacturonosyltransferase 6): enables, ISS PMID:16540543
- GATL7 (galacturonosyltransferase-like 7): enables, ISS PMID:16540543
- GAUT1 (galacturonosyltransferase 1): enables, IDA PMID:16540543; IEA; IBA
- GAUT10 (galacturonosyltransferase 10): enables, IEA; ISS PMID:16540543
- GAUT11 (galacturonosyltransferase 11): enables, IDA PMID:30228108; IEA; IBA; ISS PMID:16540543
- GAUT12 (galacturonosyltransferase 12): enables, IEA; ISS PMID:16540543
- GAUT13 (galacturonosyltransferase 13): enables, IEA; ISS PMID:16540543
- GAUT14 (galacturonosyltransferase 14): enables, IEA; ISS PMID:16540543
- GAUT15 (galacturonosyltransferase 15): enables, IEA; ISS PMID:16540543
- GAUT2 (galacturonosyltransferase-like protein): enables, IEA; IBA; ISS PMID:16540543
- GAUT3 (galacturonosyltransferase 3): enables, IEA; ISS PMID:16540543
- GAUT4 (galacturonosyltransferase 4): enables, IEA; ISS PMID:16540543
- GAUT6 (galacturonosyltransferase 6): enables, IEA; ISS PMID:16540543
- GAUT7 (galacturonosyltransferase 7): enables, IEA; ISS PMID:16540543
- GAUT9 (galacturonosyltransferase 9): enables, IEA; ISS PMID:16540543
- LGT5 (los glycosyltransferase 5): enables, IEA; ISS PMID:16540543
- LGT8 (glucosyl transferase family 8): enables, ISS PMID:16540543
- LGT9 (Nucleotide-diphospho-sugar transferases superfamily protein): enables, ISS PMID:16540543
- PARVUS (Nucleotide-diphospho-sugar transferases superfamily protein): enables, ISS PMID:16540543
- QUA1 (Nucleotide-diphospho-sugar transferases superfamily protein): enables, IEA; ISS PMID:16540543
